Organism: Danio rerio
Source: FishEnrichr library KEGG 2019
Set type: genes taking part in a curated pathway

Genes (24):
b3galnt2, b3gat1a, b3gat2, b4galt1, b4galt1l, b4galt2, b4galt3, b4gat1, chst10, crppa, fkrp, fktn, fut9a, large1, large2, mgat5b, pomgnt1, pomgnt2, pomk, pomt1, pomt2, rxylt1, si:dkey-199f5.8, st3gal3b

Gene list: Mannose type O-glycan biosynthesis
